microRNA set: WP199 Delta Notch Signaling Pathway
Species: Rattus norvegicus
Database: miEAA, miRWalk Pathways mature

microRNAs (10):
rno-miR-30d-5p rno-miR-30a-5p rno-miR-30c-5p rno-miR-30e-5p rno-miR-23b-3p rno-miR-34a-5p rno-miR-29a-3p rno-miR-30b-5p rno-miR-146a-5p rno-miR-290
